Organism: Homo sapiens
Source: Harmonizome dataset DISEASES Text-mining Gene-Disease Association Evidence Scores
Set type: disease
Association: gene-disease associations from automated text-mining of biomedical literature
Measurement: association by text-mining

Genes (9):
AKAP17A, LTA, CHL1, LPO, ADA, NR3C1, ACP3, IFNA1, TNF

Set: null-cell leukemia
